Transcription factor: SP8 (Sp8 transcription factor)
Species: Homo sapiens
Database: ChEA3 tissue library, retina
Content: genes co-expressed with the factor in samples of this tissue

Co-expressed genes (299):
POU4F2 DLX1 DLX2 SLC38A4 CNTN2 ABCB11 RP11-166N6.3 RP11-166N6.1 HEY1 ELAVL4 ATOH7 SLC18A2 CFAP95 TTC29 SAA3P SFRP2 RP11-90P16.1 SLIT2 GNAT3 RP11-113D6.3 KCNMB2 SPSB4 KLHL1 AC060834.2 S1PR3
NHLH2 SLIT1 LGR5 PLEKHG1 CNTN6 PLEKHG4B SOX11 ELAVL2 BHMT RP11-599J14.2 FGF19 FIGN POU6F2 RP6-24A23.6 DUX4L52 FAR2 RP11-551L14.8 CTC-278L1.1 RP11-57G22.1 NDST4 HMGCR FOXI3 TEX26 NDST3 RAB31
CA8 IRS4 NKAIN3 RP13-685P2.8 HMGCS1 DCC SMAD9 ZBBX TMEM169 LRRC55 GREB1 RP1-13D10.5 EBF1 CALHM4 RNF175 PDCL3P5 CTD-2335O3.2 TOX BCL7A RP11-357G3.2 SYT7 HBE1 TENM3 FRRS1L RP11-248C1.3
COL25A1 ONECUT2 EPHA6 MSANTD3-TMEFF1 NHLH1 ZSWIM2 RP11-412B14.2 RASSF10 SIT1 NASP NAP1L1 ZFTA ENKUR ISL1 NPY5R ENOX2 PRSS46P NAALAD2 LRRC10B MRGPRX4 GALP RP11-551L14.7 FZD5 CAVIN4 PLEKHA8
MMRN1 SCUBE3 NKAIN1 RP11-1053O12.1 CCNA1 TMEFF1 SMTNL1 CTD-2318O12.1 RP11-472F14.4 LRFN5 TSGA10IP RP11-812D23.1 RP11-536P16.8 RP11-475F14.1 RP11-646I19.1 ARL6IP6 RP11-536P16.4 KLF7 RP11-335E8.1 FGFBP3 TRIM71 DLEU7 SCHIP1 AC024162.2 RP11-1042B17.4
TRIM45 SLITRK5 RNF10P1 RP11-292K15.1 EFNA5 ZIC5 SDK1 CHRNB3 CTD-2007H13.1 TFAP2D UBTD2 OR5G5P EGFEM1P SRPK2P1 FNDC5 RP11-524C21.1 KLHL14 CHD4 ACAT2 C6orf118 RP3-403A15.1 FABP5P14 MSH5-SAPCD1 RP11-478C6.6 XPR1
KCTD16 AC093698.4 ZBTB39 AGPAT4 POU3F1 NUP210P3 MAN1A1 SESTD1 MYO16 ACVR2B ARHGAP19-SLIT1 CLRN1 RP11-124D2.1 HNRNPA0 NUP62CL MACROH2A2 CYCSP51 TAS2R6P MRGPRX3 PSMC1P13 IGFBPL1 RP13-685P2.7 SKIDA1 TDRD10 TMEM81
OPRK1 RP11-113D6.9 DACH2 E2F5 DCX GAL3ST4 IRX2 RP11-492I2.1 AC005534.6 CD24 ELOCP21 RPL19P1 COX6CP8 IPMKP1 RAD23BP1 RP11-22B23.2 DTX4 TAFA2 TEX21P NOP56P2 RP11-310K10.1 VDAC1P12 RPL21P43 RP11-680H20.1 GAB2
KCNMB4 U82670.9 GXYLT1 GAPDHP56 KLHL35 MLLT11 OR7E12P OR2B3 SAXO4 DYNLT5 CALM2 PGBD4P4 CRYGC CEP41 SUMO2P2 NSG1 ZDHHC11 NXF5 IGLV5-45 HDAC2 ANKRD50 CDC7 OR2B4P RELN STX7
EDARADD RNPS1P1 COL2A1 RP1-57E3.1 AP3M1 PDE7A SAPCD1 CYP2R1 GLTPP1 CXCR4 FOXN4 PAX6 CBX5 RP11-478C6.5 RP11-420K14.2 CRB3P1 RP11-215C7.3 CALCB GAREM2 CALCR EBF3 RP11-732A19.1 DPYSL5 RPL38P1 AGO1
RP11-577N1.2 RP11-142C4.5 TGFBR1 INSRR EXTL2P1 LMNB1 MAPK8 SQLE HMGB1P47 ADCYAP1 RP11-419C19.1 ERICH1 KIF5C RPA2P3 SLF1 CNTN5 CCNJ P2RX3 CNR1 RP11-167N4.4 TUBB2B SEPHS1 DNAI1 ZNF738 SMAD1
AC068044.1 OR52N5 RP11-876F14.2 SPAG17 GAP43 FGF9 CRYGEP OR13C9 RP5-874C20.7 JAKMIP2 RP11-389C8.1 RPSAP20 TAS2R5 RP11-359E7.3 PRSS45P RP11-12N13.2 MED30 TRIM24 RP11-1259L22.2 RP3-403A15.5 FADS1 ENY2 CCDC112 HS3ST5
